# Mucoepidermoid Carcinoma

Organism: Homo sapiens
Source: Enrichr library DisGeNET
Set type: genes associated with a disease
Resource: https://www.disgenet.org

Genes (68):
- APC (APC regulator of Wnt signaling pathway)
- NFE2L2 (NFE2 like bZIP transcription factor 2)
- XRCC4 (X-ray repair cross complementing 4)
- CXCR4 (C-X-C motif chemokine receptor 4)
- C19orf48P (chromosome 19 open reading frame 48, pseudogene)
- HES1 (hes family bHLH transcription factor 1)
- MAPK3 (mitogen-activated protein kinase 3)
- CREB1 (cAMP responsive element binding protein 1)
- IL1RN (interleukin 1 receptor antagonist)
- CRTC1 (CREB regulated transcription coactivator 1)
- CTNNAL1 (catenin alpha like 1)
- MAML2 (mastermind like transcriptional coactivator 2)
- ATM (ATM serine/threonine kinase)
- EGFR (epidermal growth factor receptor)
- MCL1 (MCL1 apoptosis regulator, BCL2 family member)
- MUC1 (mucin 1, cell surface associated)
- FLT1 (fms related receptor tyrosine kinase 1)
- GABPA (GA binding protein transcription factor subunit alpha)
- MDM4 (MDM4 regulator of p53)
- DICER1 (dicer 1, ribonuclease III)
- HMOX1 (heme oxygenase 1)
- CDK4 (cyclin dependent kinase 4)
- CTNNB1 (catenin beta 1)
- NUMA1 (nuclear mitotic apparatus protein 1)
- CLIC3 (CLIC family member 3)
- CEACAM5 (CEA cell adhesion molecule 5)
- SFN (stratifin)
- HMSD (histocompatibility minor serpin domain containing)
- POU5F1 (POU class 5 homeobox 1)
- ALCAM (activated leukocyte cell adhesion molecule)
- NR4A2 (nuclear receptor subfamily 4 group A member 2)
- AREG (amphiregulin)
- EPHB2 (EPH receptor B2)
- CCND1 (cyclin D1)
- HMGA2 (high mobility group AT-hook 2)
- WWOX (WW domain containing oxidoreductase)
- MAPK1 (mitogen-activated protein kinase 1)
- DNMT1 (DNA methyltransferase 1)
- BAP1 (BRCA1 associated deubiquitinase 1)
- ERBB2 (erb-b2 receptor tyrosine kinase 2)
- CDH3 (cadherin 3)
- KIT (KIT proto-oncogene, receptor tyrosine kinase)
- CENPF (centromere protein F)
- EWSR1 (EWS RNA binding protein 1)
- ABCC1 (ATP binding cassette subfamily C member 1 (ABCC1 blood group))
- ABCB1 (ATP binding cassette subfamily B member 1)
- STAT3 (signal transducer and activator of transcription 3)
- HES5 (hes family bHLH transcription factor 5)
- MTOR (mechanistic target of rapamycin kinase)
- RUNX3 (RUNX family transcription factor 3)
- UVRAG (UV radiation resistance associated)
- FHIT (fragile histidine triad diadenosine triphosphatase)
- CKAP4 (cytoskeleton associated protein 4)
- VEGFA (vascular endothelial growth factor A)
- RPE65 (retinoid isomerohydrolase RPE65)
- CXCL12 (C-X-C motif chemokine ligand 12)
- MUC4 (mucin 4, cell surface associated)
- CFTR (CF transmembrane conductance regulator)
- TP53 (tumor protein p53)
- GGCT (gamma-glutamylcyclotransferase)
- BRAF (B-Raf proto-oncogene, serine/threonine kinase)
- RAD52 (RAD52 DNA repair protein)
- CDH1 (cadherin 1)
- ENG (endoglin)
- TP63 (tumor protein p63)
- CRTC3 (CREB regulated transcription coactivator 3)
- ASCL1 (achaete-scute family bHLH transcription factor 1)
- MSH3 (mutS homolog 3)
